Gene list: Sepal
Species: Homo sapiens
Database: Enrichr library Jensen TISSUES
Set type: genes or proteins expressed in a tissue or cell type
Resource: http://tissues.jensenlab.org/

Genes (16):
BAIAP3, CALML3, DLG2-AS1, FBP1, FCRL2, IDI1, IDI2, MTERF1, MTREX, NR0B2, PRPF40A, RSPH1, SAMM50, SEC14L4, SERTAD1, SLC25A31
